retinitis pigmentosa 69
Xenopus laevis, Alliance of Genome Resources disease annotations

A retinitis pigmentosa that has material basis in mutation in the KIZ gene on chromosome 20p11.

Identifier: DOID:0110410
Synonyms: KIZ-related condition; KIZ-RELATED DISORDERS; KIZ-RELATED RETINOPATHY; RP69
Parent terms: is a autosomal recessive disease; is a retinitis pigmentosa
Evidence codes: IEA electronic annotation

Associated genes (1):
- kiz.S (kizuna centrosomal protein S homeolog): implicated via orthology, IEA based on KIZ (Hsa)
